GO term: MutSalpha complex
Species: Xenopus laevis
Database: Gene Ontology annotations
Description: A heterodimer involved in the recognition and repair of base-base and small insertion/deletion mismatches. In human the complex consists of two subunits, MSH2 and MSH6.
Identifier: GO:0032301
Synonyms: MSH2/MSH6 complex
Parent terms: is a mismatch repair complex; is a nuclear protein-containing complex
Aspect: cellular component
Evidence codes: IEA electronic annotation

Genes annotated directly (1):
- msh2.L (mutS homolog 2 L homeolog): part of, IEA
